Organism: Mus musculus
Source: MSigDB 2026.2.Mm, Mammalian Phenotype Ontology

Members (20):
- Adamts18 (ADAM metallopeptidase with thrombospondin type 1 motif 18)
- Bcl2 (B cell leukemia/lymphoma 2)
- Bmp7 (bone morphogenetic protein 7)
- Bmper (BMP-binding endothelial regulator)
- Cdh6 (cadherin 6)
- Dlg1 (discs large MAGUK scaffold protein 1)
- Fgf7 (fibroblast growth factor 7)
- Fgfr2 (fibroblast growth factor receptor 2)
- Gdf11 (growth differentiation factor 11)
- Gdnf (glial cell line derived neurotrophic factor)
- Gne (glucosamine (UDP-N-acetyl)-2-epimerase/N-acetylmannosamine kinase)
- Ilk (integrin linked kinase)
- Lifr (LIF receptor alpha)
- Mir210 (microRNA 210)
- Pax2 (paired box 2)
- Pbx1 (pre B cell leukemia homeobox 1)
- Ptgs2 (prostaglandin-endoperoxide synthase 2)
- Six2 (sine oculis-related homeobox 2)
- Tcf21 (transcription factor 21)
- Trps1 (transcriptional repressor GATA binding 1)

Gene set: MP_ABNORMAL_NEPHRON_NUMBER
anomaly in the total number of the filtering units of the kidney; nephron number can be used as an index of the efficiency of ureteric branching and nephrogenesis
Exact source: MP:0011289
